Factor: PAX8 (paired box 8)
Species: Homo sapiens
Database: GTRD 20.06
Method: at least one ChIP-seq meta-cluster of the factor in the promoter, -1000 to +100 bp from the transcription start site

Bound genes (101):
COL5A1, AC113608.2, ARID4A, EIF5B, ENSG00000279625, CAMKMT, TMEM204, ENSG00000280129, LAMP1, NACA, SYNGAP1, AL009181.1, NAB2, ENSG00000234311, SAP30, TRIM62, LINC02371, AP003064.1, UPF3A, GABPB2, CNOT1, SAP30-DT, ENSG00000280312, PSMA3-AS1, ARMH4,
NEMP1, RNU6ATAC, RHBDF1, KAT5, DLX4, RPL32P3, TMEM248, ITGB2, PRSS2, PPP6R1, RNASEK, ENSG00000273154, TFDP1, ENSG00000269954, MAFF, FAM117B, MX1, HLA-DMB, GNA15, RAD9A, DVL2, DOC2A, CDC42SE1, RAB5B, PREPL,
ADGRG1, PNPLA8, DYNC2I2, ABCG1, DHRS13, C14orf93, FNDC3A, VTRNA1-2, CYB5A, ENSG00000227014, NR1I2, CGREF1, ARMCX4, UCP2, SMIM30, Y_RNA, POLR1B, CELF4, PPP4R3A, SLC6A6, FSD1, PURPL, MEGF6, ENSG00000242911, FGD2,
MLLT11, DGCR8, RNASEK-C17orf49, GCC2, TWF2-DT, PLEKHB1, CSF2RB, RAB40B, PRR29-AS1, CDK4, RIGI, LOC105372710, EPB41L4B, GET4, AL731577.2, SNRPA, PLCL1, FNBP4, CYREN, ENSG00000233270, TXNDC9, ENSG00000215067, SRSF3, ACTMAP, ZNF143,
ASF1A
